Gene class: Liver - Hepatocytes (cell type enriched in tissue)
Species: Homo sapiens
Database: Human Protein Atlas

Genes (1298):
A1CF, A2M, AADAC, AADAT, ABAT, ABCA6, ABCA8, ABCB7, ABCC6, ABCG2, ABCG8, ABHD1, ABHD14B, ABHD15, ABHD6, ABTB3, AC132217.2, ACAA1, ACAA2, ACADL, ACADM, ACADS, ACADSB, ACAT1, ACAT2,
ACBD4, ACBD5, ACE2, ACMSD, ACO1, ACOT12, ACOT13, ACOT2, ACOT4, ACOT8, ACOX1, ACOX2, ACP1, ACSF2, ACSL1, ACSL6, ACSM2A, ACSM2B, ACSM3, ACSM5, ACSS2, ACTR3C, ACY1, ACY3, ACYP2,
ADAMTSL3, ADCY9, ADGRG6, ADGRV1, ADH1A, ADH1B, ADH1C, ADH4, ADH6, ADH7, ADHFE1, ADI1, ADK, AFM, AFP, AGBL2, AGL, AGMAT, AGMO, AGT, AGXT, AGXT2, AHSG, AIFM1, AIG1,
AIMP2, AK3, AK4, AKAP1, AKAP6, AKAP9, AKR1A1, AKR1C4, AKR1C8, AKR1D1, AKR7A3, ALAD, ALB, ALCAM, ALDH1A1, ALDH1B1, ALDH1L1, ALDH2, ALDH3A2, ALDH4A1, ALDH5A1, ALDH6A1, ALDH7A1, ALDH8A1, ALDH9A1,
ALDOB, ALG8, AMACR, AMBP, AMDHD1, AMT, ANG, ANGPTL3, ANKRD35, ANKRD46, ANO1, ANO6, ANPEP, ANXA10, ANXA7, ANXA9, AOX1, AP3S2, APBA1, APCS, APLP2, APOA1, APOB, APOC1, APOC3,
APOC4, APOE, APOF, APOH, APOM, APOOL, AQP11, AQP6, AQP7B, AQP9, AR, ARAF, ARG1, ARHGEF12, ARID3C, ARL6IP1, ARMC5, ARSD, ART4, ASB9, ASGR2, ASPA, ASPDH, ATE1, ATOX1,
ATP11C, ATP23, ATP5F1A, ATP5IF1, ATP5PB, ATP6V0E2, ATP6V1A, ATPAF1, ATRN, ATXN10, ATXN7L1, AUH, AVPR1A, AZGP1, AZIN1, BAAT, BBOX1, BCHE, BCKDHA, BCKDHB, BCL2L13, BDH1, BDH2, BHMT, BHMT2,
BKGD, BLTP3B, BMERB1, BOK, BPHL, BRIP1, BTD, C10orf67, C11orf52, C11orf97, C1orf115, C1orf210, C1orf53, C1R, C1RL, C1S, C2, C2orf72, C3, C3orf85, C4A, C4B, C4BPA, C5, C6,
C6orf120, C8A, C8B, C8orf82, C9, CA14, CA2, CALML4, CAPN5, CAPN7, CARMIL3, CAT, CBFA2T3, CBR1, CBR4, CCDC106, CCDC150, CCDC152, CCDC196, CCDC25, CCDC47, CCDC69, CCDC73, CCL15, CCL16,
CCNB1IP1, CCNY, CCPG1, CCT6B, CD14, CD164, CD302, CD82, CDC14B, CDC50B, CDH1, CDHR3, CDO1, CEBPA, CENPS, CERS2, CERS4, CES1, CES2, CES3, CES5A, CFAP57, CFAP68, CFB, CFH,
CFHR1, CFHR2, CFHR4, CFHR5, CFI, CFL2, CHAD, CHADL, CHN2, CHP1, CHPT1, CHST13, CHTF8, CIAO2A, CILK1, CISD2, CLCN5, CLDN14, CLPX, CLRN3, CLTRN, CLU, CLYBL, CMBL, CMPK1,
CMTM8, CNBP, CNDP1, CNGA1, CNNM3, CNTNAP2, COBLL1, COL18A1, COL26A1, COL9A3, COQ5, COX18, COXFA4, CP, CPB2, CPEB3, CPN1, CPN2, CPNE3, CPNE6, CPT2, CRADD, CRAT, CREBL2, CREG1,
CRLS1, CRPPA, CRYL1, CRYZ, CSRNP3, CTBS, CTNNA3, CTSF, CTSH, CTXND1, CUL3, CWH43, CXorf66, CYB5A, CYB5D2, CYP1A1, CYP1A2, CYP27A1, CYP2A13, CYP2A6, CYP2A7, CYP2B6, CYP2C18, CYP2C19, CYP2C8,
CYP2C9, CYP2E1, CYP2J2, CYP39A1, CYP3A4, CYP3A43, CYP4A11, CYP4A22, CYP4F11, CYP4F12, CYP4F2, CYP4V2, CYP4X1, CYP7A1, CYP7B1, CYP8B1, D2HGDH, DAO, DAP, DARS2, DBI, DBP, DBT, DCAF10, DCAF11,
DCAF6, DCDC1, DCLRE1A, DCT, DCXR, DDC, DERA, DGAT2, DHCR24, DHFR, DHRS1, DHRS12, DHRS4, DHRS4L2, DHRSX, DHTKD1, DHX58, DIO1, DIPK1A, DLD, DLG2, DMGDH, DNAH6, DNAJC12, DNAJC19,
DNAJC25, DNMT3L, DPP4, DPPA4, DPYD, DPYS, DSG1, DTD2, DYNLT5, EARS2, EBAG9, EBP, EBPL, ECH1, ECHDC1, ECHDC3, ECHS1, ECI1, ECI2, ECM2, EDAR, EHHADH, EI24, EIF2AK1, EIF4G1,
ELFN1, ELOVL2, EMP2, ENPEP, ENPP1, ENPP3, ENTPD5, ENTPD8, EPB41L5, EPHA1, EPHX1, EPHX2, ERICH3, ERP29, ESPN, ESPNL, ESR1, ETFA, ETFB, ETFBKMT, ETFDH, ETFRF1, ETNK2, EVI5, EXPH5,
F10, F11, F12, F13B, F2, F5, F7, F9, FAH, FAHD2A, FAM114A1, FAM120A, FAM149A, FAM151A, FAM162A, FAM185A, FAM8A1, FASN, FAXDC2, FBLN7, FBP1, FBXL17, FBXL3, FBXL4, FBXO28,
FBXO7, FCGRT, FECH, FETUB, FGA, FGB, FGFR4, FGFRL1, FGG, FGGY, FGL1, FH, FMC1, FMO3, FMO4, FMO5, FN3K, FOLH1, FOXA1, FRAT1, FRMD7, FRRS1, FTCD, FTCDNL1, FUCA1,
FUOM, FXYD1, FYB2, GADD45A, GALK1, GALK2, GALM, GALT, GAMT, GANAB, GAS2, GATM, GBA3, GBP7, GC, GCAT, GCDH, GCFC2, GCK, GCLC, GDI2, GDPD4, GFM1, GFM2, GGACT,
GGCX, GGH, GHITM, GHR, GIPC2, GJB1, GJB2, GLB1, GLO1, GLOD5, GLS2, GLUD1, GLUD2, GLYAT, GLYATL1, GLYATL3, GLYCTK, GNAT1, GNE, GNG7, GNMT, GNPNAT1, GOLGA6A, GOLGA6B, GOLGA6C,
GOLIM4, GOLM2, GOT2, GPAM, GPD1, GPER1, GPHN, GPLD1, GPN3, GPR37, GPRASP2, GPRC5C, GPT, GPX4, GRAMD1C, GRB14, GRHPR, GRIN2B, GSPT2, GSTA1, GSTA2, GSTA4, GSTA5, GSTK1, GSTM4,
GSTZ1, GYS2, HAAO, HABP2, HACD3, HACL1, HADH, HADHA, HADHB, HAGH, HAO1, HAO2, HBP1, HBS1L, HCFC2, HDHD2, HDHD3, HDLBP, HEATR4, HEPACAM, HEXIM2, HIBADH, HIBCH, HINT1, HJV,
HLCS, HLF, HLX, HMGCL, HMGCS2, HMGN3, HNMT, HOGA1, HOMER2, HP, HPD, HPGD, HPR, HPX, HRG, HSCB, HSD17B10, HSD17B11, HSD17B12, HSD17B13, HSD17B14, HSD17B4, HSD17B6, HSD17B8, HSDL2,
HYAL1, IARS2, IDH1, IDNK, IDO2, IFIT1, IFT46, IGFALS, IL13RA1, IL17RC, IL17RE, IL1RAPL2, IL27, IQGAP2, IRF6, IRS1, ITCH, ITFG1, ITIH1, ITIH2, ITIH4, ITPR2, IVD, IYD, JAKMIP2,
JUP, KANK4, KAT2B, KBTBD4, KCND3, KCNJ3, KCNN2, KCTD3, KDELR2, KIAA1671, KIAA2012, KICS2, KIF12, KLB, KLC4, KLF12, KLHDC10, KLHDC2, KLHDC9, KLKB1, KLLN, KNG1, KNL1, KTN1, KYNU,
L2HGDH, LAP3, LAPTM4A, LARS2, LBX2, LCAT, LDHD, LECT2, LGI1, LGSN, LHPP, LIME1, LIPC, LIPT2, LMBRD1, LMBRD2, LMO7, LNP1, LPA, LPCAT3, LRBA, LRIG1, LRMDA, LRP1, LRRC28,
LRRC3, LRRC31, LRRTM4, LSS, LTAP1, LYRM1, MACROD1, MAGED1, MAGI1, MAGI3, MAGT1, MAIP1, MALSU1, MAN1A1, MAN1A2, MANEA, MAOA, MAOB, MAP2K6, MAP7, MARCHF8, MARVELD2, MASP2, MAT1A, MBNL3,
MBTPS2, MCC, MCCC1, MCCC2, MCEE, MCFD2, MED29, MEGF10, MEGF9, MEP1B, MFAP3L, MGAT2, MGMT, MIA3, MICU1, MINDY1, MINPP1, MIPEP, MMAA, MMAB, MMADHC, MME, MMUT, MOCOS, MOCS1,
MOCS2, MOGAT1, MOGAT2, MPC1, MPC2, MPDZ, MPLKIP, MPND, MPST, MREG, MROH2A, MROH7, MRPL19, MRPL30, MRPL37, MRPL39, MRPL44, MRPL45, MRPL46, MRPL58, MRPS18A, MRPS18B, MRPS22, MRPS27, MRPS28,
MRPS33, MRPS35, MSRA, MSRB2, MTARC1, MTARC2, MTCH2, MTFR1, MTFR1L, MTHFD1, MTHFS, MTMR10, MTSS1, MYCL, MYH14, MYH7B, MYO15A, MYO16, MYO1B, MYORG, NAALADL2, NADK2, NAPEPLD, NARS2, NAT1,
NAT2, NAT8, NAT8B, NCKAP5, NCMAP, NCOA4, NCOR1, NDFIP1, NDRG2, NDUFAF1, NDUFB11, NDUFC2, NDUFS1, NDUFS2, NDUFS4, NDUFV1, NECAB2, NECTIN3, NET1, NFIA, NHERF2, NHSL1, NINL, NIPAL1, NIPSNAP1,
NIT1, NIT2, NKAIN3, NLN, NLRP14, NNT, NOL4, NR1H4, NR1I2, NR1I3, NR3C2, NT5DC1, NTHL1, NUDCD2, NUDT6, NUDT7, OAZ2, OCEL1, OCIAD1, OCIAD2, OGDHL, ONECUT2, ORAI3, ORM1, ORM2,
OS9, OSGIN1, OTC, OVGP1, OXER1, P2RX3, PACRG, PAFAH2, PAGE5, PAH, PAICS, PAIP2B, PALMD, PANK1, PAPSS2, PAQR7, PARK7, PATZ1, PBLD, PC, PCBD1, PCCA, PCCB, PCK2, PCMT1,
PCSK6, PCTP, PCYOX1, PCYT2, PDIA5, PDIA6, PDIK1L, PDK2, PDK4, PDLIM2, PDSS2, PEBP1, PECR, PEMT, PER3, PEX11G, PEX12, PEX14, PEX19, PEX3, PFKFB1, PGAP2, PGAP3, PGLYRP2, PGM1,
PGRMC1, PHF8, PHGDH, PHLPP1, PHYH, PI4K2B, PID1, PIGP, PIGV, PIK3R1, PINK1, PIPOX, PKLR, PLA1A, PLA2G12A, PLA2G12B, PLAAT2, PLAAT3, PLD1, PLEKHM3, PLG, PLLP, PLPBP, PLPPR1, PLS1,
PMEL, PMM1, PMPCB, PNPLA7, PNPO, POLDIP2, POLR3B, PON1, PON3, PPA2, PPP1R1A, PPP1R1C, PPP2R5A, PPP4R3B, PRAP1, PRDX1, PRDX2, PRDX3, PRDX4, PRG4, PRKAB2, PRKAR2A, PROC, PRODH2, PROS1,
PROZ, PRPSAP1, PRRG4, PRRT1B, PRXL2A, PSMA2, PSMB2, PTDSS1, PTGDR2, PTMS, PTPN11, PTPRF, PTPRK, PUS3, PXMP2, PYGL, QDPR, QNG1, QPRT, RAB26, RAB4A, RAB5B, RAC3, RAD23B, RAF1,
RALGPS2, RANBP3L, RAP2C, RAPGEF4, RAPH1, RBP4, RBP5, RDH11, RDH16, RDH5, REEP5, REEP6, REPS2, RFPL4A, RGN, RGPD3, RHBG, RIDA, RITA1, RMND5A, RNASE13, RNASE4, RNF128, RNF13, RNF130,
RNF185, RNF43, RNF5, RNFT1, RNLS, RORC, RPA3, RPN1, RTL4, RTN4, RTP3, RTTN, RUNDC3B, RWDD2B, SAA4, SAR1B, SARAF, SARDH, SC5D, SCARB2, SCCPDH, SCG5, SCP2, SCRN2, SDC2,
SDHA, SDHAF3, SDHB, SDHC, SEC11C, SEC14L2, SEC14L3, SEC23A, SEC62, SEC63, SELENBP1, SELENOF, SELENOP, SEMA4G, SEMA6C, SEPHS1, SEPHS2, SERINC1, SERPINA1, SERPINA10, SERPINA11, SERPINA4, SERPINA5, SERPINA6, SERPINA7,
SERPINC1, SERPIND1, SERPINF1, SERPINF2, SERPING1, SETD7, SFXN1, SFXN2, SFXN5, SH3BGRL2, SH3D19, SH3PXD2A, SH3RF2, SHD, SHMT1, SIAE, SIGIRR, SIGLEC15, SIRT3, SIRT5, SKAP1, SKIDA1, SKP2, SLC10A1, SLC10A5,
SLC13A2, SLC15A1, SLC16A2, SLC16A4, SLC17A1, SLC17A2, SLC17A3, SLC17A4, SLC1A1, SLC20A2, SLC22A1, SLC22A10, SLC22A25, SLC22A7, SLC22A9, SLC25A1, SLC25A10, SLC25A13, SLC25A46, SLC26A1, SLC27A2, SLC27A5, SLC28A2, SLC2A10, SLC2A12,
SLC2A2, SLC2A4RG, SLC30A10, SLC31A1, SLC33A2, SLC34A1, SLC35D1, SLC38A11, SLC38A3, SLC38A4, SLC39A11, SLC39A5, SLC39A9, SLC3A1, SLC41A2, SLC44A1, SLC47A1, SLC5A12, SLC5A9, SLC6A1, SLC6A12, SLC6A13, SLC9B2, SLCO1A2, SLCO1B1,
SLCO1B3, SLCO2B1, SLCO4C1, SMARCA1, SMDT1, SMIM1, SMIM14, SMIM19, SMLR1, SMO, SMPDL3A, SNAP29, SNAP47, SNED1, SNORC, SNTA1, SNTB1, SNX4, SOAT2, SOD1, SORBS2, SORD, SORL1, SOWAHB, SOX5,
SP5, SPCS1, SPDYC, SPHK2, SPP2, SPRYD4, SPTBN2, SPX, SRD5A1, SRD5A2, ST3GAL3, ST6GAL1, ST7, STARD10, STARD5, STAU1, STEAP3, STPG3, STRADB, STT3B, STX1B, SUCLA2, SUCLG1, SUCLG2, SUGCT,
SULT1A1, SULT1A2, SULT1B1, SULT1E1, SUMO1, SUN2, SUOX, SURF1, SVOP, SYNE3, SYNE4, SYNJ2BP, TACO1, TADA1, TAPT1, TBL1X, TBX10, TCAIM, TCEA2, TCEA3, TCP10L, TECR, TENM1, TERB2, TEX2,
TF, TFB2M, TFR2, TGFBR3L, THEM6, THNSL1, THRB, THRSP, TIGD2, TIPE1, TKFC, TLCD4, TM4SF4, TM6SF2, TM7SF2, TM7SF3, TM9SF2, TMBIM4, TMBIM6, TMCO1, TMED10, TMED5, TMEM131L, TMEM135, TMEM139,
TMEM14A, TMEM150C, TMEM169, TMEM176A, TMEM176B, TMEM184C, TMEM192, TMEM220, TMEM230, TMEM245, TMEM25, TMEM254, TMEM53, TMEM59, TMEM82, TMLHE, TMPRSS6, TMT1A, TNFSF10, TOM1L1, TPCN2, TPD52L1, TPPP2, TPST2, TRAPPC8,
TRIQK, TRO, TRPC5, TRUB2, TSFM, TSPAN6, TST, TTBK1, TTC31, TTC36, TTPA, TTR, TUBE1, TUFM, TXNRD2, TYSND1, UBB, UBE2G1, UBR3, UGP2, UGT1A1, UGT1A3, UGT1A4, UGT1A9, UGT2B10,
UGT2B11, UGT2B15, UGT2B4, UGT2B7, UHMK1, UMAD1, UNC93A, UPB1, UQCRC1, UQCRC2, UQCRFS1, URI1, UROC1, USF3, USH2A, USP18, USP30, USP9X, VAMP7, VKORC1L1, VPS37D, VSNL1, VTN, WDR7, WNT5A,
WNT5B, WWC2, WWOX, WWP1, XBP1, XDH, XYLB, YBX2, ZDHHC4, ZFP1, ZFYVE9, ZG16, ZGPAT, ZHX1, ZMYND12, ZNF385B, ZNF619, ZNF648, ZNF680, ZNF770, ZNHIT1, ZNRF2, ZRANB1
